Regulator: mmu-miR-551b-3p
Species: Mus musculus
Database: RegNetwork

Targets (99):
2810408M09Rik, Aar2, Acin1, Acly, Adgrl1, Ankzf1, Aox4, Arhgef12, Atg2a, Atp10d, Atp1b1, Atp2b1, Bambi, BC002059, Bcl3, Bsph1, Caprin1, Cd81, Cimip2b, Cltc, Cnga2, Cnpy4, Dema1, Dmac1, Dsn1,
Eif2ak3, Fam110a, Fate1, Fbxw15, Fbxw19, Fgf12, Furin, Gata2, Gdf10, Gpr61, Gtf2i, Hnrnpu, Hoxb9, Igf2bp1, Imp4, Irf2bp1, Isca2, Klf2, Lin28a, Map3k12, Mark1, Mast4, Mdp1, Mef2a, Mef2c,
Mobp, Necab3, Nlgn2, Nts, Olfml2b, Olig3, Osbpl6, Palld, Pank1, Phf23, Pla2g4f, Plaur, Ppp1ca, Prkg1, Ptk2, Ptprj, Pwwp2a, Rad51d, Rad9a, Ranbp17, Rassf1, Rcsd1, Rere, Rnf121, Selenoi,
Shisa5, Sinhcaf, Slc10a4, Slc11a2, Slco1b2, Snx18, Sohlh2, Sptlc1, Sv2a, Sv2c, Syngr3, Syp, Taf1c, Tgfb3, Tmem134, Tns1, Trf, Ube2m, Wdfy3, Ybx2, Zbtb22, Zbtb33, Zc2hc1b, Zfp36
